Organism: Homo sapiens
Source: Probes & Drugs

Targets (4):
- MAPT (microtubule associated protein tau): biochemical pActivity 4.8
- SMN1 (survival of motor neuron 1, telomeric): biochemical pActivity 5.65
- THRB (thyroid hormone receptor beta): biochemical pActivity 5.7
- TP53 (tumor protein p53): biochemical pActivity 5.1

Compound: PD231986
